GOMF_RNA_ENDONUCLEASE_ACTIVITY_PRODUCING_5_PHOSPHOMONOESTERS_HYDROLYTIC_MECHANISM
Homo sapiens, MSigDB 2026.2.Hs, GO molecular function

RNA endonuclease activity producing 5'-phosphomonoesters, hydrolytic mechanism

Exact source: GO:0016891

Members (30):
AGO2, AGO3, APEX1, DBR1, DICER1, DROSHA, ELAC1, ELAC2, ENDOV, EXO1, FEN1, NUDT12, NUDT16, NYNRIN, PLD6, POP1, POP4, POP5, POP7, PPP1R8, PRORP, RNASEH1, RNASEH2A, RPP14, RPP21,
RPP25, RPP30, RPP38, RPP40, RPPH1
